Organism: Homo sapiens
Source: ChEA3 tissue library, osteoblast
Content: genes co-expressed with the factor in samples of this tissue

Co-expressed genes (300):
HOXA11, HOXA10, HOXD11, HOXA13, HSPA2, GPX3, HOXD10, HAND2, SVEP1, PPARG, FAM20A, ACSS1, RASL10B, CILP, HOXD9, SLC26A6, IFITM2, RIN2, KLF15, EVA1C, THRAP3P1, HS3ST4, CPM, C15orf61, TPM3P8,
FABP4, ARID3A, CST3, CACNB2, CCDC69, PTX3, NR2F1, POM121L3P, SRPX, TIMP4, ZBTB16, CTSC, RNASET2, AKR1C2, CDIPT, DENND10P1, SBNO2, MME, MMP7, C4B, HLA-E, ROR2, CSF1, RP11-368J22.2, CEBPD,
DEF6, STK11, CLEC14A, HSBP1L1, TNIP2, RP11-483K5.2, MAOA, FKBP5, ANGPT1, CTD-3107M8.2, PISD, SMARCD2, TMT1A, IER5, PDCD7, IP6K3, ATP8B4, CDH20, KIZ, FOXO1, YPEL3, RP13-88F20.1, HIC1, OBSL1, PIK3R1,
RPS7P8, MGST1, SSH2, FBLN1, GJD3, CFD, TMEM204, RGCC, ACVRL1, RPL5P22, RP13-198D9.4, MXD4, BTBD2, HOXD4, RP5-1106E3.1, KB-1683C8.1, PNMA8B, RP11-255B23.1, IL10RB, EDNRB, LPIN3, RP11-810P12.1, CDKN1C, DKK1, KCNE3,
PTCH1, IMPA2, CLDN7, NR1H3, MYPOP, AVIL, BCRP1, RP11-18M17.1, PAPLN, SLPI, SERPINB7, RP11-241I20.4, ALDH1A2, CCDC102A, URB1, FMO4, SCN1A, ST13P12, HIP1R, RARRES2P2, HLX, MITF, RPL36A-HNRNPH2, OCA2, ADRA2A,
SCARA5, GRIA1, FMO2, SAFB2, GCOM1, HCLS1, PRDM8, TLE1, ZBTB7A, AKR1C3, SSTR5, RNASEK-C17orf49, RXFP2, HOXA9, RP11-12M9.3, PER1, SIX5, ADM, STMN2, GGT5, AC234582.2, OR7E87P, HR, PGS1, NCBP2L,
LAMA2, S1PR2, ANGPTL7, MTA1, TMEM240, ITPKC, CYP4F27P, TMEM196, ISL2, TNFRSF1A, FMO1, CIDEC, RP11-535I24.2, SESN1, MYZAP, EEF2, ARHGAP6, AC066615.1, ZNF497, RPS23P2, EXTL2P1, RP11-430A19.2, RAPGEF3, TSPAN4, TMEM259,
GPR153, CADM3, WHAMM, GRAMD1A, IFITM3, PNPLA2, SERPINF1, LLGL1, POM121L1P, CEBPB, SYPL2, HEXD, C11orf86, MMP13, AK2P2, ACVR1B, MYLKP1, ACKR1, SNX22, NR2F6, OR10AB1P, SRRM3, WASH7P, PPIAL4D, CAT,
CYBC1, RP11-253E3.1, WEE1, IL17RC, PLEKHH3, CORIN, RP11-60C6.5, ANTXR2, AC226119.4, DPH1, EEF1A1P12, VSNL1, SLC7A5P2, SNX18P27, TMEM98, OAF, SH3BP2, ADAMTSL2, CTXN3, CCDC85A, PDGFD, C8orf82, MTUS1, PCOLCE, NABP1,
HS6ST1P1, CHST2, SCUBE2, RP11-475C16.1, TRIP10, PTGFR, CA8, DUSP23, PRRT3, SNCAIP, BICRA, TPT1P5, MRI1, CROCCP2, LRRTM3, HNRNPA1P30, TNFAIP2, DSC3, MAN2B1, OGFR, IGF2BP2, FOXO3, HOXD1, SMARCC2, HOXD3,
SLC22A17, TSHR, FTH1P3, CCND3P1, AC006335.2, RP11-529I21.2, NPHP3-ACAD11, PCED1A, TRIM8, APOC4-APOC2, FAM86FP, MAOB, KRT223P, ABHD17A, EXD3, CORO6, CHRDL2, CASP5, ACSL1, POM121L9P, METTL21C, MIB2, KLHL29, PPP1R1C, SOX10,
ELOVL3, MTND5P32, IL1R1, DYRK1B, DPT, MARCHF10, POM121L7P, ARAP1, USF2, NEBL, GLUL, PLCD3, AC069368.3, FTH1P23, GPSM1, ZHX3, SYN2, NYNRIN, OSBPL5, PTGIR, STAT5A, OFD1P2Y, GNPTG, CLDN11, DAPK2

Transcription factor: SOX13 (SRY-box transcription factor 13)
